Organism: Homo sapiens
Source: Harmonizome dataset GeneRIF Biological Term Annotations
Set type: biological term
Association: gene-biological term associations from literature-supported statements describing functions of genes
Measurement: association by literature curation

Genes (1793):
A2M, A4GALT, ABCA1, ABCB1, ABCC10, ABCC2, ABCC3, ABCC4, ABCC5, ABCG2, ABL2, ACD, ACE, ACE2, ACSL4, ACSS2, ACTA1, ACTB, ACTN1, ACVR1, ACVRL1, ADAM10, ADAM33, ADAMTS13, ADCY6,
ADGRE5, ADIPOQ, ADIPOR1, ADIPOR2, ADK, ADM, ADORA1, ADORA2A, ADORA3, ADRA1A, ADRA2A, ADRA2B, ADRB1, ADRB2, ADRB3, AFF1, AGER, AGO2, AGO3, AGPAT3, AGT, AGTR1, AGTR2, AGXT, AHR,
AHSA1, AICDA, AIF1, AIM2, AIP, AIRE, AKAP12, AKAP9, AKR1C3, AKT1, ALB, ALCAM, ALDH1A3, ALDH1B1, ALDH2, ALDH3A2, ALDH5A1, ALOX15B, ALOX5, ALS2, ALX4, AMELX, AMH, ANG, ANGPT1,
ANGPT2, ANO1, ANP32A, ANXA1, ANXA2, ANXA4, AOC3, APAF1, APBB1, APC, APEX1, APH1A, APLN, APOA1, APOA4, APOA5, APOB, APOBEC3B, APOBEC3G, APOC2, APOC3, APOE, APOH, APOL1, APP,
AQP1, AQP3, AQP4, AR, AREG, ARF1, ARF6, ARFGAP3, ARHGAP35, ARHGDIB, ARHGEF25, ARHGEF7, ARID4B, ARRB2, ARSA, ARX, ASAP1, ASB2, ASF1A, ASF1B, ASIC1, ASIC2, ASPSCR1, ASXL1, ATF4,
ATL1, ATM, ATOX1, ATP1A2, ATP1B1, ATP2A2, ATP5F1A, ATP5F1C, ATP7B, ATR, ATRIP, ATRX, ATXN1, ATXN3, ATXN7, AURKA, AURKB, AVEN, AVPR2, AXIN1, B2M, B3GALT4, B3GNT7, BACE1, BAG1,
BAG6, BAIAP2, BAK1, BAMBI, BAP1, BAX, BAZ1A, BBC3, BCHE, BCL2, BCL2L1, BDKRB2, BDNF, BEST1, BGLAP, BID, BIN1, BIRC2, BIRC5, BLM, BMP1, BMP2, BMP4, BMP6, BMP7,
BMPR1A, BMX, BRAF, BRCA1, BRCA2, BRD4, BSG, BST2, BTAF1, BTC, BTRC, BUB1B, C2, C3, C5, C5AR1, C7, C9orf72, CA2, CACNA1A, CACNA1C, CACNA1E, CACNA1H, CALCA, CALCR,
CALM1, CALR, CAMK2A, CAMP, CAPN1, CAPN10, CAPN2, CAPN3, CARD11, CASK, CASP1, CASP10, CASP3, CASP8, CASR, CAT, CAV1, CAV3, CBFB, CBL, CBS, CCDC26, CCL11, CCL17, CCL18,
CCL2, CCL3, CCL5, CCND1, CCND2, CCNE1, CCNE2, CCNT1, CCR2, CCR5, CCR6, CD14, CD151, CD1B, CD1C, CD207, CD209, CD27, CD274, CD28, CD33, CD34, CD36, CD37, CD38,
CD4, CD40, CD40LG, CD44, CD46, CD5, CD55, CD59, CD79A, CD79B, CD81, CD82, CD83, CD84, CD8A, CDA, CDC20, CDC25B, CDC42, CDC6, CDCP1, CDH1, CDH11, CDH5, CDK2,
CDK4, CDK6, CDKN1A, CDKN1B, CDKN2A, CDKN2B, CDKN2B-AS1, CDT1, CEACAM5, CEACAM6, CEBPB, CELF1, CENPB, CEP135, CERS6, CETP, CFB, CFH, CFLAR, CFTR, CGB3, CHAF1A, CHAF1B, CHD1L, CHD4,
CHEK1, CHEK2, CHGA, CHIA, CHRM2, CHRM4, CHRNA7, CHRNE, CHUK, CIB1, CIDEB, CIITA, CLASP1, CLCN1, CLDN1, CLDN10, CLDN2, CLDN4, CLIC1, CLIC4, CLIP1, CLN3, CLOCK, CLPP, CLPTM1L,
CLPX, CLRN1, CMA1, CNGA3, CNGB1, CNOT3, CNP, CNR1, CNR2, COCH, COIL, COL17A1, COL18A1, COL1A1, COL1A2, COL2A1, COL4A3, COL7A1, COL8A2, COMP, COMT, COQ2, COTL1, COX4I1, CP,
CPA1, CPA2, CPB2, CPSF3, CR1, CRB1, CRBN, CREB1, CREBBP, CRHR1, CRIPTO, CRISP3, CRK, CRKL, CRLS1, CRMP1, CRP, CRYAA, CRYAB, CRYBB2, CSF1, CSF3, CSF3R, CSK, CSNK1A1,
CSNK1D, CSNK2A1, CSPG4, CST3, CST7, CTBP1, CTCF, CTLA4, CTNNB1, CTNND1, CTSB, CTSC, CTSD, CTSE, CTSV, CUL3, CUL5, CX3CL1, CX3CR1, CXADR, CXCL1, CXCL10, CXCL12, CXCL8, CXCR1,
CXCR2, CXCR4, CYB5A, CYBA, CYBB, CYGB, CYP17A1, CYP1A1, CYP1B1, CYP21A2, CYP24A1, CYP2A6, CYP2B6, CYP2C19, CYP2C9, CYP2D6, CYP2E1, CYP2J2, CYP3A4, CYP4A22, CYP4F2, CYP7B1, DAB2, DAOA, DAOA-AS1,
DAXX, DBH, DBN1, DCD, DCK, DCLRE1C, DCN, DCT, DCTN1, DDB1, DDB2, DDX19B, DEFB1, DEFB103B, DEFB4A, DES, DGAT1, DGCR8, DICER1, DIDO1, DIO3, DIPK2A, DIPK2B, DISC1, DKK3,
DLAT, DLD, DLK1, DLL1, DLL4, DLX6, DMD, DMPK, DNAAF5, DNAJA1, DNAJC14, DNM1, DNM1L, DNMT1, DNMT3A, DNMT3B, DOK1, DPCD, DPY30, DPYSL2, DRD2, DRD4, DTNA, DUOXA2, DUT,
DUX4L1, DYNC1H1, DYNC1I2, DYNLL1, DYRK1A, E2F1, E2F3, ECE1, ECT2, EDAR, EDEM1, EDN1, EDNRB, EEF1A1, EFEMP1, EFNB2, EGF, EGFR, EHF, EIF1AX, EIF2AK2, EIF2AK4, EIF4A2, EIF4G1, EIF5A,
ELANE, ELAVL1, ELAVL4, ELN, ELP1, EMD, EMX2, ENPEP, ENPP1, ENPP2, ENPP7, ENTPD3, ENTPD6, EP300, EPAS1, EPB41L3, EPHB2, EPHB4, EPHX1, EPO, EPOR, EPRS1, EPS8, ERAP2, ERBB2,
ERBB3, ERCC1, ERCC2, ERCC4, ERCC6, ERG, ERN1, ERO1A, ERRFI1, ESM1, ESR1, ESR2, ETV1, ETV5, ETV6, EXTL3, EZH2, EZR, F10, F11R, F2, F3, F5, F7, F8,
F9, FABP1, FABP3, FABP6, FAN1, FAS, FASLG, FASN, FBLN1, FBLN5, FBN1, FBP1, FBRS, FBXO11, FBXO32, FBXO7, FCER2, FCGR1A, FCGR2A, FEN1, FGA, FGD5, FGF10, FGF19, FGF2,
FGF23, FGF4, FGF5, FGFR1, FGFR2, FGFR3, FH, FIS1, FKBP15, FKBP5, FKBP8, FLCN, FLII, FLNA, FLT3, FLT3LG, FMO3, FMR1, FN1, FOLH1, FOLR1, FOS, FOSL2, FOXL2, FOXM1,
FOXO4, FOXP3, FPR1, FPR2, FRA16D, FRMD3, FRMD7, FSHB, FSHR, FTH1, FTL, FTMT, FTO, FUS, FUT4, FXN, FZD8, G6PC2, G6PD, GAB2, GABARAP, GABRA1, GABRA2, GABRB2, GABRG2,
GABRR1, GALNS, GATA1, GATA3, GBF1, GC, GCG, GCGR, GCK, GCKR, GDF15, GDF2, GDI1, GDNF, GDPD1, GFAP, GFER, GFI1B, GFM1, GGA1, GGCX, GH1, GHRL, GJB2, GJB6,
GLB1, GLCE, GLE1, GLI1, GLI2, GLI3, GLIS3, GLO1, GLP1R, GLRA1, GLS, GMNN, GNAQ, GNB3, GNE, GNMT, GNPTAB, GNRH1, GP1BA, GP1BB, GP6, GP9, GPC5, GPR183, GPR37,
GPR6, GPSM1, GPT, GPX1, GRB2, GRHL3, GRIN1, GRIN2B, GRK2, GRM1, GRPR, GSK3B, GSN, GSTA1, GSTM1, GSTP1, GSTT1, GSTZ1, GTF2A1, GTF2E1, GTF2E2, GTF2I, GTF3C2, GUCY2D, GZMB,
H2AX, H3-3A, HADHA, HADHB, HAMP, HAP1, HAPLN1, HAVCR1, HAVCR2, HBA1, HBB, HBD, HBEGF, HBG1, HCK, HCN4, HCST, HDAC1, HDAC3, HDAC4, HDAC5, HDAC6, HDGF, HDLBP, HFE,
HGF, HIF1A, HIPK2, HJV, HLA-A, HLA-B, HLA-DQA1, HLA-DRB1, HLA-DRB4, HLA-DRB5, HLA-F, HLA-G, HLTF, HLX, HMGA1, HMGA2, HMGB1, HMGCR, HMOX1, HNF1A, HNF4A, HNRNPA2B1, HNRNPH1, HNRNPK, HOXA13,
HOXA9, HOXB1, HOXB2, HOXB4, HOXD13, HPSE, HRAS, HRH4, HRK, HSD11B1, HSD17B10, HSD3B1, HSD3B2, HSF1, HSP90AA1, HSP90AB1, HSPA1A, HSPA5, HSPB1, HSPD1, HSPG2, HTR1B, HTR2A, HTR2C, HTR3A,
HTR4, HTRA1, HTT, HUWE1, HVCN1, IAPP, ICAM1, ICAM2, ICAM4, ICOS, ICOSLG, ID1, IDE, IDH1, IDH2, IDUA, IFIH1, IFN1@, IFNA1, IFNAR1, IFNAR2, IFNB1, IFNG, IFNL1, IFNL3,
IFT57, IGAD1, IGF1, IGF1R, IGF2BP1, IGF2BP3, IGFBP1, IGFBP2, IGFBP3, IGFBP5, IGFBP7, IGFN1, IHH, IKBKB, IKBKE, IKZF1, IL10, IL10RB, IL11, IL12A, IL12B, IL13, IL13RA2, IL15, IL15RA,
IL17A, IL17F, IL17RA, IL18, IL1A, IL1B, IL1RAP, IL1RN, IL2, IL20, IL22, IL22RA2, IL23A, IL25, IL27, IL2RA, IL2RG, IL33, IL33R, IL36B, IL36G, IL4, IL4R, IL6, IL6R,
IL6ST, IL7, ILF2, ILK, ING2, INHBA, INS, INSM1, INSR, IQGAP1, IRF3, IRF5, IRF8, ISG15, ITGA2B, ITGA4, ITGA5, ITGAD, ITGAE, ITGAL, ITGB1, ITGB2, ITGB3, ITGB4, ITGB5,
ITGB7, ITM2B, ITPK1, JAG1, JAK2, JAK3, JAM3, JPH3, JUN, JUND, KATNA1, KCNA2, KCNB1, KCND2, KCNE1, KCNH2, KCNJ6, KCNN2, KCNN4, KCNQ1, KCNQ3, KDR, KEAP1, KIAA1217, KIF11,
KIF14, KIF2A, KIF2C, KIR2DL1, KIR2DL2, KIR2DS1, KIR2DS2, KIR3DL2, KISS1, KIT, KITLG, KL, KLF4, KLF6, KLK1, KLK3, KLK7, KLRC1, KLRG1, KLRK1, KMT2A, KPNA2, KRAS, KRT14, KRT18,
KRT19, KRT8, L1CAM, LAMA3, LAMA5, LBP, LCK, LCN2, LDB1, LDHA, LDLR, LEP, LEPR, LGALS1, LGALS3, LGALS9, LGI1, LHCGR, LIF, LIG3, LILRB4, LIMA1, LIMK1, LIMS1, LMNA,
LMNB1, LMO2, LNPEP, LOC100422561, LORICRIN, LPAR1, LPAR3, LRP1, LRP2, LRP6, LRPAP1, LRRK1, LRRK2, LTA4H, LTBR, LY96, LYN, LZTS3, MAD1L1, MAD2L1, MAL2, MAML1, MAOA, MAP1B, MAP2K1,
MAP2K2, MAP3K5, MAPK1, MAPK14, MAPK15, MAPK3, MAPK8, MAPK8IP3, MAPKAPK2, MAPKAPK5, MAPRE1, MAPT, MAVS, MAZ, MB, MC1R, MCL1, MCPH1, MDK, MDM2, MECP2, MED15, MEFV, MEP1A, MET,
MFN1, MFSD8, MGLL, MGMT, MIF, MIR122, MIR145, MIR146A, MIR15A, MIR16-1, MIR17, MIR17HG, MIR196A2, MIR197, MIR200B, MIR200C, MIR21, MIR211, MIR215, MIR221, MIR222, MIR29C, MIR328, MIR34A, MIR375,
MIR380, MIR451A, MIR497, MISP, MITD1, MKI67, MLH1, MME, MMP1, MMP17, MMP2, MMP8, MMP9, MOG, MPG, MPO, MRE11, MRTFB, MS4A1, MSH2, MSH3, MSH6, MSMB, MTHFR, MTM1,
MTNR1B, MTOR, MUC1, MUC16, MUC4, MVK, MX1, MYB, MYBPC3, MYC, MYCN, MYD88, MYH10, MYH7, MYH9, MYO1A, MYO3A, MYO5A, NAA10, NADK2, NBN, NCALD, NCAM2, NCF1, NCF4,
NCK2, NCOA3, NCOR1, NCOR2, NCR1, NCR3, NEB, NEDD1, NEDD4, NEDD8, NEIL1, NEWENTRY, NF1, NF2, NFATC2, NFE2, NFE2L2, NFKB1, NFKB2, NGB, NGFR, NHEJ1, NHERF1, NINJ2, NKX2-1,
NKX2-5, NLRC5, NLRP1, NLRP3, NLRP6, NMT1, NOD1, NOD2, NODAL, NOG, NOS2, NOS3, NOTCH1, NOTCH3, NOX1, NOXO1, NPC1, NPC2, NPL, NPLOC4, NPM1, NPPB, NPR1, NPR3, NQO1,
NR1H3, NR1H4, NR2E3, NR2F2, NR3C1, NR3C2, NR4A2, NRAS, NRCAM, NREP, NRG1, NRG3, NRXN1, NSMF, NT5M, NTN1, NTRK2, NTRK3, NTSR1, NUCLEOLIN, NUMB, NUP214, NUP85, NUP88, NUP98,
NYX, ODC1, OGG1, OLFM4, OLIG2, OPA1, OPRM1, OR1G1, ORAI1, OS9, OSBPL1A, OSM, OTUB2, OXT, OXTR, P2RX7, P2RY12, P2RY2, P4HB, PABPN1, PADI3, PADI4, PAEP, PAH, PAK1,
PAK2, PAK4, PALB2, PALLD, PAPPA, PARD3, PARK7, PARP1, PAX3, PAX6, PAX9, PCA3, PCBP1, PCBP2, PCNA, PCSK9, PDCD6IP, PDCL3, PDE10A, PDE4B, PDE8B, PDGFB, PDGFC, PDGFRB, PDHA1,
PDHX, PDIA3, PDLIM7, PDX1, PDYN, PDZK1, PEBP1, PECAM1, PEG3, PER2, PF4, PFN1, PGAM3P, PGK1, PGR, PGRMC1, PHF19, PHOX2B, PICALM, PIK3C3, PIK3CA, PIK3CD, PIK3R1, PIKFYVE, PIM1,
PIN1, PKD1, PKD2, PKLR, PKP2, PKP4, PLA2G1B, PLA2G2A, PLA2G4A, PLA2G7, PLAG1, PLAT, PLAU, PLAUR, PLCB1, PLCB2, PLCD1, PLCG1, PLCG2, PLCH1, PLG, PLIN3, PLK1, PLP1, PLS3,
PLXNB1, PMEL, PML, PMP22, PNP, PNPLA3, POLB, POLD3, POLG, POLH, POLR1G, POMC, PON1, POR, POT1, POU2F1, POU3F2, POU3F4, PPARA, PPARD, PPARG, PPARGC1A, PPFIA1, PPIA, PPIB,
PPIL1, PPP1CB, PPP1R11, PPP1R7, PPP2R2A, PRDM9, PRDX2, PRDX3, PRDX4, PRELP, PRKAA1, PRKAB1, PRKACA, PRKAR1A, PRKCA, PRKCI, PRKDC, PRKN, PRL, PRLR, PRMT1, PRMT5, PRNP, PROC, PROK1,
PROM1, PROP1, PROX1, PROZ, PRRX2, PRSS8, PRTN3, PSAP, PSCA, PSEN1, PSMA6, PSMC4, PSMD10, PSMD4, PSMD9, PSMF1, PTEN, PTGER2, PTGER4, PTGIS, PTGS1, PTGS2, PTH1R, PTHLH, PTK2,
PTMA, PTN, PTP4A2, PTPMT1, PTPN11, PTPN13, PTPN5, PTPRC, PTPRN, PTPRZ1, PTTG1, PYCARD, PYGO2, RAB11B, RAB11FIP1, RAB14, RAB1A, RAB1B, RAB6C, RAB7A, RAC1, RACK1, RAD18, RAD23A, RAD50,
RAD51, RAD52, RAE1, RAG2, RAN, RAP1A, RAP1GAP, RAPH1, RARA, RARRES1, RASA1, RASA3, RASSF1, RB1, RBBP4, RBL2, RBM10, RBM6, RBP4, RBPJ, RBX1, RECK, REG3A, REG3G, RELA,
RELN, REN, REST, RET, RFC1, RGS2, RGS3, RHEB, RHO, RHOA, RHOB, RHOH, RIGI, RLN1, RLN2, RNASEH1, RNASEL, RNF20, RNF213, RNF41, RNLS, RNU2-1, RNU6-1, RO60, ROCK1,
ROCK2, RORA, RORC, RPA1, RPA4, RPGRIP1, RPL13A, RPL26, RPL3, RPS10, RPS14, RRAS, RRM1, RRN3, RTN4, RTN4R, RUNX1, RUNX1T1, RUNX2, RYR1, RYR2, S100A12, S100A4, S100A7, S100B,
S100P, S100PBP, S1PR1, S1PR3, SAA1, SAMHD1, SART3, SCARB1, SCARB2, SCD, SCN1A, SCN1B, SCN2A, SCN5A, SCN8A, SCNN1A, SCNN1B, SCNN1G, SDCBP, SEC16A, SELE, SELL, SEM1, SEMA3F, SENP6,
SENP8, SERPINA1, SERPINA10, SERPINB2, SERPINB4, SERPINE1, SERPINF1, SETD1A, SETDB1, SEZ6L, SF3B1, SF3B6, SFRP5, SFTPA1, SGCE, SGK1, SGK3, SGSH, SH2D1A, SHH, SIM2, SIN3A, SIRT1, SIRT2, SIRT3,
SIVA1, SIX1, SLC10A1, SLC10A2, SLC12A3, SLC15A1, SLC16A2, SLC17A3, SLC18A2, SLC19A1, SLC1A1, SLC22A1, SLC22A3, SLC22A5, SLC22A6, SLC22A9, SLC23A1, SLC25A11, SLC25A14, SLC26A3, SLC29A2, SLC2A1, SLC2A3, SLC2A4, SLC31A2,
SLC3A1, SLC3A2, SLC40A1, SLC46A1, SLC48A1, SLC4A1, SLC4A4, SLC5A1, SLC5A3, SLC5A5, SLC6A2, SLC6A3, SLC6A4, SLC7A11, SLC8A1, SLC9A1, SLCO1B1, SLCO1B3, SLCO2A1, SLPI, SMAD1, SMAD2, SMAD3, SMAD4, SMAD5,
SMAD7, SMAD9, SMARCAD1, SMC3, SMG1, SMN1, SMN2, SMURF1, SNAI2, SNAPC2, SNAR-E, SNCA, SNCAIP, SNRNP48, SNRNP70, SNRPN, SNW1, SNX27, SOAT1, SOCS2, SOCS3, SOCS5, SOD1, SOD2, SORT1,
SOS1, SOX2, SP1, SP4, SPA17, SPA17P1, SPAG5, SPAG9, SPAM1, SPARC, SPARCL1, SPAST, SPECC1L, SPHK1, SPIB, SPINK1, SPP1, SPR, SPRY2, SPTA1, SPTB, SPTBN2, SPTLC1, SRC, SREBF1,
SRSF3, SSB, SSTR1, ST14, ST18, STARD7, STAT1, STAT3, STAT5A, STAT6, STIM1, STIM2, STK11, STK17B, STMN1, STMN2, STXBP1, STYXL1, SULT1A1, SULT2A1, SUPT16H, SUV39H1, SVIL, SYCE2, SYN1,
TACR1, TACSTD2, TAL1, TAP1, TAP2, TARDBP, TBC1D3, TBCC, TBK1, TBP, TBX21, TBXA2R, TCEA1, TCERG1, TCF4, TCF7L2, TEK, TERC, TERF1, TERF2, TERT, TEX12, TF, TFAM, TFE3,
TFEB, TFF3, TFPI2, TFR2, TFRC, TGFA, TGFB1, TGFB3, TGFBI, TGFBR2, TGFBR3, TGM1, TGM2, THBD, THBS1, THOC5, TIA1, TIAL1, TIMP1, TJP2, TK1, TLR1, TLR10, TLR2, TLR3,
TLR4, TLR5, TLR9, TMIE, TMPRSS2, TMPRSS6, TNF, TNFAIP6, TNFRSF10A, TNFRSF11B, TNFRSF12A, TNFRSF1A, TNFRSF21, TNFRSF25, TNFRSF6B, TNFRSF9, TNFSF13B, TNFSF14, TNNT2, TNPO3, TNRC6A, TNS1, TOMM20, TOMM70, TOP1,
TOP2A, TOR1A, TP53, TP53BP1, TP63, TP73, TPD52, TPM1, TPM2, TPM3, TPM4, TPMT, TPP1, TPPP, TPR, TRA, TRAF3, TRAP1, TRAPPC9, TRB, TRD, TREH, TREM1, TREM2, TREX2,
TRG, TRIM33, TRIM5, TRIO, TRPC3, TRPC6, TRPM6, TRPM7, TRPV1, TRPV2, TRRAP, TSC1, TSC2, TSG101, TSHR, TSLP, TSN, TTK, TTN, TTR, TUT1, TWIST1, TXN, TXNIP, TXNRD1,
TYR, TYROBP, UBE2N, UBE2S, UBE2V1, UBE3A, UBE4B, UBQLN1, UBTF, UCHL1, UCN, UCP2, UFD1, UGDH, UGT1A1, UIMC1, UNC119, UNC5C, UPF1, USP11, USP18, USP25, UTRN, UTS2, UTS2R,
VAMP7, VANGL1, VASP, VCAM1, VCL, VCP, VDAC1, VDR, VEGFA, VEGFB, VEGFC, VGF, VIM, VIP, VKORC1, VNN2, VPS41, VTN, VWF, WARS1, WAS, WDR5, WDR62, WDR82, WHAMM,
WNT3A, WNT5A, WT1, WTIP, XPO1, XRCC1, XRCC4, XRCC5, XRCC6, YES1, YPEL5, YWHAQ, YWHAZ, ZAP70, ZEB2, ZFP36, ZFX, ZIC3

Set: model
